# PMC4496176-oncotarget-06-8687-s002.xls-breast down-regulated-Unnamed 65

Organism: Homo sapiens
Source: Enrichr library Rummagene signatures
Set type: gene sets mined from supplementary tables of open-access papers
Resource: https://rummagene.com/

Labelled down (1057):
A4GALT, AADAT, AANAT, AASS, ABAT, ABO, ACAA1, ACAA2, ACACA, ACACB, ACAD8, ACADL, ACADM, ACADS, ACADSB, ACADVL, ACAT1, ACAT2, ACER1, ACLY, ACMSD, ACO1, ACO2, ACOX1, ACOX2,
ACOX3, ACSBG2, ACSL1, ACSL3, ACSL4, ACSL5, ACSL6, ACSM1, ACSM2A, ACSM2B, ACSM3, ACSM5, ACSS1, ACSS2, ACSS3, ACY1, ADA, ADH1A, ADH1B, ADH1C, ADH4, ADH5, ADH7, ADI1, ADK,
ADO, ADPGK, ADSL, ADSS1, ADSS2, AFMID, AGK, AGL, AGMAT, AGPAT1, AGPAT2, AGPAT3, AGPAT4, AGPS, AGXT, AGXT2, AHCY, AHCYL1, AHCYL2, AK1, AK2, AK5, AK7, AKR1A1, AKR1B1,
AKR1B10, AKR1B15, AKR1C1, AKR1C2, AKR1C3, AKR1C4, AKR1D1, ALAD, ALAS1, ALAS2, ALDH18A1, ALDH1A1, ALDH1A2, ALDH1A3, ALDH1B1, ALDH2, ALDH3A1, ALDH3A2, ALDH3B1, ALDH3B2, ALDH4A1, ALDH5A1, ALDH6A1, ALDH7A1, ALDH9A1,
ALDOA, ALDOB, ALDOC, ALG1, ALG10, ALG10B, ALG12, ALG13, ALG14, ALG1L2, ALG2, ALG3, ALG5, ALG6, ALG8, ALLC, ALOX12, ALOX12B, ALOX15, ALOX15B, ALOX5, ALPG, ALPI, ALPL, ALPP,
AMACR, AMD1, AMDHD1, AMPD1, AMPD2, AMPD3, AMT, ANPEP, AOC2, AOC3, AOX1, APIP, APRT, ARG1, ARG2, ARSB, ASAH1, ASL, ASMT, ASNS, ASS1, ATIC, ATP5F1A, ATP5F1B, ATP5F1C,
ATP5F1D, ATP5F1E, ATP5F1EP2, ATP5MC1, ATP5MC2, ATP5MC3, ATP5ME, ATP5MF, ATP5MG, ATP5MGL, ATP5PB, ATP5PD, ATP5PF, ATP5PO, ATP6AP1, ATP6V0A1, ATP6V0A2, ATP6V0A4, ATP6V0B, ATP6V0C, ATP6V0D1, ATP6V0D2, ATP6V0E1, ATP6V0E2, ATP6V1A,
ATP6V1B1, ATP6V1B2, ATP6V1C1, ATP6V1C2, ATP6V1D, ATP6V1E1, ATP6V1F, ATP6V1G1, ATP6V1G2, ATP6V1G3, ATP6V1H, AUH, B3GALNT1, B3GALT1, B3GALT2, B3GALT4, B3GALT5, B3GALT6, B3GAT1, B3GAT2, B3GAT3, B3GNT2, B3GNT3, B3GNT4, B3GNT5,
B3GNT6, B4GALNT1, B4GALT1, B4GALT2, B4GALT3, B4GALT4, B4GALT6, B4GALT7, BAAT, BCAT1, BCAT2, BCKDHA, BCKDHB, BCO1, BDH1, BDH2, BPGM, BPNT1, BST1, BTD, C1GALT1, C1GALT1C1, CAD, CAT, CBR1,
CBR3, CBS, CD38, CDA, CDIPT, CDS1, CES5A, CHKA, CHKB, CHPF, CHPF2, CHPT1, CHSY1, CHSY3, CKB, CKM, CKMT2, CMAS, CMBL, CMPK1, CMPK2, CNDP1, COASY, COMT, COQ2,
COQ3, COQ5, COQ6, COQ7, COX10, COX11, COX15, COX17, COX4I1, COX4I2, COX5A, COX5B, COX6A1, COX6A2, COX6B1, COX6B2, COX6C, COX7B, COX7B2, COX7C, COX8A, COX8C, COXFA4, COXFA4L2, CPOX,
CPS1, CRLS1, CRYL1, CS, CSAD, CSGALNACT1, CSGALNACT2, CTH, CTPS1, CTPS2, CYC1, CYP11A1, CYP11B1, CYP11B2, CYP17A1, CYP19A1, CYP1A1, CYP1A2, CYP21A1P, CYP21A2, CYP27A1, CYP27B1, CYP2A13, CYP2A6, CYP2A7,
CYP2B6, CYP2C18, CYP2C19, CYP2C9, CYP2E1, CYP2J2, CYP2R1, CYP2U1, CYP3A43, CYP3A5, CYP4A11, CYP4A22, CYP4F11, CYP4F12, CYP4F2, CYP4F3, CYP7A1, CYP8B1, DAD1, DAO, DBH, DBT, DCK, DCT, DCTD,
DCXR, DDC, DDOST, DEGS1, DEGS2, DGAT1, DGAT2, DGKA, DGKB, DGKD, DGKE, DGKG, DGKH, DGKI, DGKQ, DGKZ, DGUOK, DHCR24, DHCR7, DHFR, DHFR2, DHODH, DHRS3, DHRS9, DLAT,
DLD, DLST, DMGDH, DNMT1, DNMT3A, DNMT3B, DNMT3L, DOLK, DPAGT1, DPM1, DPM2, DPM3, DPYD, DPYS, DTYMK, DUT, EARS2, EBP, ECHS1, EHHADH, ENO1, ENO2, ENO3, ENPP1, ENPP3,
ENPP7, EPHX2, EPRS1, ETNK1, ETNK2, EXT1, EXT2, EXTL1, EXTL2, EXTL3, FAH, FASN, FAXDC2, FBP1, FBP2, FCSK, FDFT1, FDPS, FECH, FH, FLAD1, FPGS, FPGT, FTCD, FUT1,
FUT2, FUT2BP, FUT4, FUT7, FUT8, FUT9, G6PC1, G6PC2, G6PD, GAA, GAD1, GAD2, GAL3ST1, GALC, GALE, GALK1, GALK2, GALNS, GALNT1, GALNT10, GALNT11, GALNT12, GALNT13, GALNT14, GALNT15,
GALNT16, GALNT17, GALNT18, GALNT2, GALNT3, GALNT5, GALNT6, GALNT7, GALNT9, GALNTL5, GALNTL6, GALT, GAMT, GANAB, GANC, GAPDHS, GART, GATM, GBE1, GBGT1, GCDH, GCH1, GCK, GCLC, GCLM,
GCNT1, GCNT2, GCNT3, GCNT4, GDA, GFPT1, GFPT2, GFUS, GGPS1, GGT1, GGT2P, GGT3P, GGT5, GGT6, GGT7, GGTLC1, GGTLC2, GGTLC3, GK2, GLB1, GLCE, GLDC, GLS, GLS2, GLUD1,
GLUD2, GLUL, GLYCTK, GMDS, GMPPA, GMPS, GNE, GNPDA1, GNPDA2, GNS, GOT1, GOT2, GPAA1, GPAM, GPAT2, GPAT4, GPI, GPT, GPT2, GRHPR, GSS, GSTZ1, GUK1, GUSB, H6PD,
HAAO, HADH, HADHA, HADHB, HAO1, HAO2, HDC, HEXA, HEXB, HGD, HGSNAT, HIBADH, HIBCH, HK1, HK2, HK3, HKDC1, HLCS, HMBS, HMGCL, HMGCR, HMGCS1, HMGCS2, HPD, HPGDS,
HPRT1, HPSE, HPSE2, HSD11B1, HSD11B2, HSD17B1, HSD17B10, HSD17B12, HSD17B2, HSD17B3, HSD17B4, HSD17B6, HSD17B7, HSD17B8, HSD3B1, HSD3B2, HSD3B7, HYAL1, HYAL2, HYAL3, HYAL4, HYI, IDH1, IDH2, IDH3A,
IDH3B, IDH3G, IDO1, IDO2, IDS, IDUA, IL4I1, IMPA1, IMPA2, IMPDH1, IMPDH2, INPP1, INPP4A, INPP4B, INPP5A, INPP5B, INPP5E, INPP5J, INPP5K, INPPL1, IPPK, ISYNA1, ITPA, ITPK1, ITPKA,
ITPKB, IVD, KDSR, KHK, KMO, KYAT1, KYAT3, KYNU, LALBA, LAP3, LCLAT1, LCT, LDHA, LDHAL6A, LDHAL6B, LDHB, LDHC, LIAS, LIPC, LIPF, LIPG, LIPT1, LPCAT1, LPCAT2, LPCAT4,
LSS, LTA4H, LTC4S, MAN1A1, MAN1A2, MAN1B1, MAN1C1, MAN2A1, MAN2A2, MAOA, MAOB, MAT1A, MAT2A, MAT2B, MBOAT1, MBOAT2, MCAT, MCCC1, MCCC2, MCEE, MDH1, MDH2, ME1, ME3, MECR,
MGAM, MGAT1, MGAT2, MGAT3, MGAT4A, MGAT4B, MGAT4C, MGAT5, MGAT5B, MGLL, MLYCD, MMAB, MMUT, MOGS, MPI, MPST, MRI1, MSMO1, MT-ATP6, MT-CO1, MT-CO2, MT-CO3, MT-ND2, MT-ND6, MTAP,
MTHFD1, MTHFD1L, MTHFD2, MTHFD2L, MTHFR, MTR, MVD, MVK, NADK, NADSYN1, NAGLU, NAGS, NANP, NANS, NAT1, NAT2, NDST1, NDST2, NDST3, NDST4, NDUFA1, NDUFA10, NDUFA11, NDUFA2, NDUFA3,
NDUFA5, NDUFA6, NDUFA7, NDUFA8, NDUFA9, NDUFAB1, NDUFB1, NDUFB10, NDUFB2, NDUFB3, NDUFB4, NDUFB5, NDUFB6, NDUFB7, NDUFB8, NDUFB9, NDUFC1, NDUFS1, NDUFS2, NDUFS3, NDUFS4, NDUFS6, NDUFS7, NDUFV1, NDUFV2,
NDUFV3, NME1, NME3, NME4, NME5, NME6, NME7, NMNAT1, NMNAT2, NMNAT3, NNMT, NNT, NOS1, NOS2, NOS3, NSDHL, NT5C, NT5C1A, NT5C1B, NT5C1B-RDH14, NT5C2, NT5C3A, NT5E, NT5M, NTPCR,
OAT, OCRL, ODC1, OGDH, OGDHL, OLAH, OTC, OXSM, P4HA1, P4HA2, P4HA3, PAFAH1B1, PAFAH1B2, PAFAH1B3, PAFAH2, PAH, PAICS, PANK1, PANK2, PANK3, PANK4, PAPSS1, PAPSS2, PC, PCCA,
PCCB, PCK1, PCK2, PCYT1A, PCYT1B, PCYT2, PDHA1, PDHA2, PDHB, PDHX, PDXK, PEMT, PFAS, PFKL, PFKM, PFKP, PGAM1, PGAM2, PGAM4, PGAP1, PGD, PGK1, PGK2, PGLS, PGM1,
PGM2, PGP, PGS1, PHGDH, PHOSPHO1, PHOSPHO2, PI4K2A, PI4KA, PI4KB, PIGA, PIGB, PIGF, PIGH, PIGK, PIGM, PIGN, PIGO, PIGP, PIGQ, PIGS, PIGT, PIGU, PIGV, PIGW, PIGX,
PIGY, PIK3C2A, PIK3C2B, PIK3C2G, PIK3C3, PIP5K1A, PIP5K1B, PIP5K1C, PIP5KL1, PIPOX, PISD, PKLR, PKM, PLA2G12A, PLA2G12B, PLA2G1B, PLA2G2A, PLA2G2D, PLA2G2E, PLA2G2F, PLA2G3, PLA2G4A, PLA2G6, PLA2G7, PLB1,
PLCB1, PLCB2, PLCB3, PLCB4, PLCD1, PLCD3, PLCD4, PLCE1, PLCG1, PLCG2, PLCZ1, PLD1, PLD2, PLPP1, PLPP2, PLPP3, PMM1, PMM2, PMVK, PNLIP, PNLIPRP1, PNLIPRP2, PNMT, PNP, PNPLA3,
PNPO, POLA1, POLA2, POLD1, POLD2, POLD3, POLD4, POLE, POLE2, POLE3, POLE4, POLG, POLG2, POLR1B, POLR1C, POLR1D, POLR1H, POLR2A, POLR2B, POLR2C, POLR2D, POLR2E, POLR2F, POLR2G, POLR2H,
POLR2I, POLR2J, POLR2J2, POLR2J3, POLR2K, POLR2L, POLR3A, POLR3B, POLR3C, POLR3D, POLR3F, POLR3G, POLR3GL, POLR3H, POLR3K, PON1, PON2, PON3, PPAT, PPCDC, PPCS, PPOX, PPT1, PRDX6, PRIM1,
PRIM2, PRODH, PRODH2, PRPS1, PRPS1L1, PRPS2, PSAT1, PSPH, PTDSS1, PTDSS2, PTGDS, PTGES, PTGES2, PTGIS, PTGS1, PTGS2, PTS, PYCR1, PYCR2, PYCR3, QDPR, QPRT, RDH10, RDH11, RDH12,
RDH16, RDH8, REV3L, RFK, RPIA, RPN1, RPN2, RRM1, RRM2, RRM2B, SARDH, SAT1, SAT2, SC5D, SCLY, SCP2, SDHA, SDHB, SDHC, SDHD, SDS, SELENOI, SEPHS1, SEPHS2, SGMS1,
SGMS2, SGPL1, SGSH, SHMT1, SHMT2, SI, SLC27A5, SLC33A1, SMPD1, SMPD2, SMPD3, SMS, SORD, SPAM1, SPHK1, SPHK2, SPR, SPTLC1, SPTLC2, SPTLC3, SQLE, SRM, ST3GAL1, ST3GAL2, ST3GAL3,
ST3GAL4, ST3GAL6, ST6GAL1, ST6GAL2, ST6GALNAC1, ST6GALNAC3, ST6GALNAC4, ST6GALNAC5, ST6GALNAC6, ST8SIA1, ST8SIA5, STT3A, STT3B, SUCLA2, SUCLG2, SYNJ1, SYNJ2, TALDO1, TAT, TBXAS1, TCIRG1, TDO2, TGDS, TH, THTPA,
TK1, TK2, TKFC, TKT, TKTL1, TKTL2, TM7SF2, TPH1, TPH2, TPI1, TPK1, TPO, TRDMT1, TRIT1, TST, TUSC3, TYMP, TYMS, TYR, TYRP1, UAP1, UAP1L1, UCK1, UCKL1, UGCG,
UGDH, UGP2, UGT2A3, UGT2B10, UGT2B11, UGT2B15, UGT2B17, UGT2B28, UGT2B4, UGT2B7, UGT8, UMPS, UPB1, UPP1, UPP2, UPRT, UQCR10, UQCR11, UQCRB, UQCRC1, UQCRC2, UQCRFS1, UQCRFS1P1, UQCRQ, UROC1,
UROD, UROS, UXS1, XDH, XYLB, XYLT1, XYLT2

Study: PMC4496176
